# Clofarabine

Organism: Homo sapiens
Source: DSigDB
Evidence: approved drug, PubChem bioassay activity

Targets (12):
- POLA1 (DNA polymerase alpha 1, catalytic subunit)
- RRM2 (ribonucleotide reductase regulatory subunit M2)
- POLD1 (DNA polymerase delta 1, catalytic subunit)
- TDP1 (tyrosyl-DNA phosphodiesterase 1): Potency 0.0021 uM
- TP53 (tumor protein p53): Potency 0.0841 uM; Ratio Potency (uM) 0.097148 uM
- CYP19A1 (cytochrome P450 family 19 subfamily A member 1)
- RRM1 (ribonucleotide reductase catalytic subunit M1)
- AR (androgen receptor): Ratio Potency (uM) 10.6822 uM; Potency 13.4481 uM
- RRM2B (ribonucleotide reductase regulatory TP53 inducible subunit M2B)
- POLE (DNA polymerase epsilon, catalytic subunit)
- ESR1 (estrogen receptor 1): Potency 3.7578 uM; ER Potency (uM) 6.43084 uM
- NFE2L2 (NFE2 like bZIP transcription factor 2): Ratio Potency (uM) 2.19567 uM
